Organism: Danio rerio
Source: Gene Ontology annotations
Aspect: biological process
Evidence codes: IEA electronic annotation

Genes annotated directly (2):
- yars2: involved in, IEA
- yars1: involved in, IEA

Further genes annotated to more specific terms (1):
gtpbp3

GO term: tyrosyl-tRNA aminoacylation
The process of coupling tyrosine to tyrosyl-tRNA, catalyzed by tyrosyl-tRNA synthetase. The tyrosyl-tRNA synthetase is a class-I synthetase. The activated amino acid is transferred to the 2'-OH group of a tyrosine-accetping tRNA. The 2'-O-aminoacyl-tRNA will ultimately migrate to the 3' position via transesterification.
Identifier: GO:0006437
Parent terms: is a tRNA aminoacylation for protein translation
Child terms with annotated genes: mitochondrial tyrosyl-tRNA aminoacylation (2)
